Organism: Pseudomonas aeruginosa PAO1
Source: Gene Ontology annotations
Aspect: molecular function
Further genes annotated only to more specific terms: 437
Evidence codes: IEA electronic annotation

Genes annotated directly: enables, IEA (8):
PA4457, PA5506, PA3184, PA4425, pgi, PA5438, glmS, PA3759

GO term: carbohydrate derivative binding
Binding to a carbohydrate derivative.
Identifier: GO:0097367
Parent terms: is a binding
Child terms with annotated genes: lipopolysaccharide binding (4); nucleoside binding (1); glycosaminoglycan binding (8); chitin binding (1); ribonucleotide binding (421); glycolipid binding (2)
